Organism: Homo sapiens
Source: miEAA, MNDR precursor

microRNAs (1):
hsa-let-7b

microRNA set: Muscular atrophy
